GO term: regulation of ubiquinone biosynthetic process
Species: Rattus norvegicus
Database: Gene Ontology annotations
Description: Any process that modulates the frequency, rate or extent of ubiquinone biosynthesis. Ubiquinone biosynthesis consists of the chemical reactions and pathways resulting in the formation of ubiquinone, a lipid-soluble electron-transporting coenzyme.
Identifier: GO:0010795
Parent terms: is a regulation of ketone biosynthetic process
Regulates: regulates ubiquinone biosynthetic process
Child terms with annotated genes: positive regulation of ubiquinone biosynthetic process (1)
Aspect: biological process
Evidence codes: IBA biological aspect of ancestor; IEA electronic annotation; ISO sequence orthology

Genes annotated directly (2):
- Adck2 (aarF domain containing kinase 2): involved in, IEA; ISO
- Pptc7 (protein phosphatase targeting COQ7): involved in, IBA
